ITP diphosphatase activity
Escherichia coli K-12, Gene Ontology annotations

Catalysis of the reaction: ITP + H2O = IMP + H+ + diphosphate.

Identifier: GO:0036220
Synonyms: inosine-5'-triphosphate pyrophosphohydrolase activity; ITP pyrophosphatase activity
Parent terms: is a nucleoside triphosphate diphosphatase activity
Aspect: molecular function
Evidence codes: EXP inferred from experiment; IBA biological aspect of ancestor; IDA direct assay; IEA electronic annotation

Genes annotated directly (1):
- rdgB (dITP/XTP pyrophosphatase): enables, EXP PMID:12297000; IDA PMID:17976651; IEA; IBA
